Organism: Rattus norvegicus
Source: miEAA, GO Annotations indirect mature

microRNAs (2):
rno-miR-143-3p rno-miR-208b-3p

microRNA set: regulation of angiogenesis (GO:0045765)
